microRNA set: acyl-CoA metabolic process (GO:0006637)
Species: Mus musculus
Database: miEAA, GO Annotations indirect mature

microRNAs (58):
mmu-miR-362-3p, mmu-miR-466d-5p, mmu-miR-466i-3p, mmu-miR-1843a-5p, mmu-miR-466j, mmu-miR-3473a, mmu-miR-136-5p, mmu-miR-324-3p, mmu-miR-466f-3p, mmu-miR-210-3p, mmu-miR-376c-3p, mmu-miR-298-5p, mmu-miR-758-3p, mmu-miR-542-3p, mmu-miR-7a-5p, mmu-miR-532-3p, mmu-miR-695, mmu-miR-466n-5p, mmu-miR-1912-3p, mmu-miR-466f, mmu-miR-5123, mmu-miR-185-5p, mmu-miR-669m-5p, mmu-miR-3073a-5p, mmu-miR-3086-3p,
mmu-miR-669l-5p, mmu-miR-1897-5p, mmu-miR-362-5p, mmu-miR-669f-5p, mmu-miR-331-5p, mmu-miR-466m-5p, mmu-miR-143-3p, mmu-miR-669p-5p, mmu-miR-126a-5p, mmu-miR-466k, mmu-miR-103-3p, mmu-miR-1964-5p, mmu-miR-26a-5p, mmu-miR-107-3p, mmu-miR-669f-3p, mmu-miR-1955-3p, mmu-miR-669a-5p, mmu-miR-1906, mmu-miR-467f, mmu-miR-466i-5p, mmu-miR-129-5p, mmu-miR-466h-5p, mmu-miR-882, mmu-miR-466l-5p, mmu-miR-470-5p,
mmu-miR-3059-5p, mmu-miR-329-3p, mmu-miR-1896, mmu-miR-3100-3p, mmu-miR-709, mmu-miR-15a-5p, mmu-miR-7b-5p, mmu-miR-5098
